VPREB3 (Homo sapiens): relations recorded in MSigDB transcription factor motif sets

VPREB3 has its expression controlled by GFI1; NHLH1; NR1H4; POU2F1.